# Lysine catabolism

Organism: Rattus norvegicus
Source: Reactome, Enrichment Map gene sets
Note: members projected from human orthologs

Genes (12):
- Dld (dihydrolipoamide dehydrogenase)
- Hykk (hydroxylysine kinase)
- Dlst (dihydrolipoamide S-succinyltransferase)
- Crym (crystallin, mu)
- Gcdh (glutaryl-CoA dehydrogenase)
- Aass (aminoadipate-semialdehyde synthase)
- Dhtkd1 (dehydrogenase E1 and transketolase domain containing 1)
- Aadat (aminoadipate aminotransferase)
- Slc25a21 (solute carrier family 25 member 21)
- Pipox (pipecolic acid and sarcosine oxidase)
- Phykpl (5-phosphohydroxy-L-lysine phospho-lyase)
- Aldh7a1 (aldehyde dehydrogenase 7 family, member A1)

Identifier: 10183847
